Organism: Homo sapiens
Source: Enrichr library Rummagene transcription factors
Set type: gene sets mined from supplementary tables of open-access papers
Resource: https://rummagene.com/

Genes (55):
- TEX2 (testis expressed 2)
- TEX261 (testis expressed 261)
- TEX264 (testis expressed 264, ER-phagy receptor)
- TEX30 (testis expressed 30)
- TF (transferrin)
- TFAM (transcription factor A, mitochondrial)
- TFAP2A (transcription factor AP-2 alpha)
- TFAP2C (transcription factor AP-2 gamma)
- TFAP2E (transcription factor AP-2 epsilon)
- TFAP4 (transcription factor AP-4)
- TFB1M (transcription factor B1, mitochondrial)
- TFB2M (transcription factor B2, mitochondrial)
- TFCP2 (transcription factor CP2)
- TFCP2L1 (transcription factor CP2 like 1)
- TFDP1 (transcription factor Dp-1)
- TFDP3 (transcription factor Dp family member 3)
- TFE3 (transcription factor binding to IGHM enhancer 3)
- TFF1 (trefoil factor 1)
- TFF2 (trefoil factor 2)
- TFF3 (trefoil factor 3)
- TFG (trafficking from ER to golgi regulator)
- TFIP11 (tuftelin interacting protein 11)
- TFPI (tissue factor pathway inhibitor)
- TFPT (TCF3 fusion partner)
- TFR2 (transferrin receptor 2)
- TGDS (TDP-glucose 4,6-dehydratase)
- TGFA (transforming growth factor alpha)
- TGFB1I1 (transforming growth factor beta 1 induced transcript 1)
- TGFBI (transforming growth factor beta induced)
- TGFBR1 (transforming growth factor beta receptor 1)
- TGFBR2 (transforming growth factor beta receptor 2)
- TGFBR3 (transforming growth factor beta receptor 3)
- TGFBRAP1 (transforming growth factor beta receptor associated protein 1)
- TGIF1 (TGFB induced factor homeobox 1)
- TGIF2 (TGFB induced factor homeobox 2)
- TGM1 (transglutaminase 1)
- TGM2 (transglutaminase 2)
- TGM3 (transglutaminase 3)
- TGOLN2 (trans-golgi network protein 2)
- TH (tyrosine hydroxylase)
- THADA (THADA armadillo repeat containing)
- THAP1 (THAP domain containing 1)
- THAP11 (THAP domain containing 11)
- THAP7 (THAP domain containing 7)
- THBD (thrombomodulin)
- THBS1 (thrombospondin 1)
- THBS2 (thrombospondin 2)
- THBS3 (thrombospondin 3)
- THBS4 (thrombospondin 4)
- THEM4 (thioesterase superfamily member 4)
- THEM6 (thioesterase superfamily member 6)
- THG1L (tRNA-histidine guanylyltransferase 1 like)
- THNSL2 (threonine synthase like 2)
- THOC1 (THO complex subunit 1)
- THOC2 (THO complex subunit 2)

Set: PMC10350897-j biol-2022-0528-S1.pdf-166-TET1 TET1
Study: PMC10350897
